Organism: Mus musculus
Source: miEAA, miRTarBase mature

microRNAs (9):
mmu-miR-1192, mmu-miR-194-5p, mmu-miR-19b-3p, mmu-miR-301b-3p, mmu-miR-3065-5p, mmu-miR-340-5p, mmu-miR-495-3p, mmu-miR-742-3p, mmu-miR-7b-5p

microRNA set: Fzd6
